Organism: Homo sapiens
Source: Enrichr library Elsevier Pathway Collection
Set type: genes taking part in a curated pathway
Resource: http://www.transgene.ru/disease-pathways/

Genes (16):
MAP2K2, MAPK3, CXCL12, GRK3, ARRB2, PTK2, ITPR1, BRAF, PXN, AKT1, HRAS, SRC, PLCB1, CXCR4, MAP2K1, MAPK1

Gene list: WHIM Syndrome
